Disease: nuclear type mitochondrial complex I deficiency 18
Species: Rattus norvegicus
Database: Alliance of Genome Resources disease annotations
Description: A nuclear type mitochondrial complex I deficiency that has material basis in homozygous or compound heterozygous mutation in the NDUFAF3 gene on chromosome 2p21.31.
Identifier: DOID:0112070
Synonyms: MC1DN18
Parent terms: is a autosomal recessive disease; is a nuclear type mitochondrial complex I deficiency
Evidence codes: IEA electronic annotation

Associated genes (1):
- Ndufaf3 (NADH:ubiquinone oxidoreductase complex assembly factor 3): implicated via orthology, IEA based on NDUFAF3 (Hsa), NdufAF3 (Dme)
